Organism: Homo sapiens
Source: Harmonizome dataset GO Molecular Function Annotations 2023
Set type: molecular function
Association: gene-molecular function associations from curated gene annotations
Measurement: association by literature curation

Genes (32):
TAS2R39, TAS2R14, TAS2R31, TAS2R42, TAS1R2, TAS2R40, TAS2R30, PKD2L1, TAS2R4, TAS2R16, TAS2R19, TAS2R10, TAS2R9, TAS2R1, TAS2R33, TAS2R36, PKD1L3, TAS2R43, TAS2R41, TAS2R20, TAS2R3, TAS2R8, TAS2R45, TAS2R7, TAS2R60,
TAS2R50, TAS2R46, TAS1R3, TAS2R5, TAS1R1, TAS2R13, TAS2R38

Set: taste receptor activity
Combining with soluble compounds to initiate a change in cell activity. These receptors are responsible for the sense of taste. (Gene Ontology, GO_0008527)
Link: http://amigo.geneontology.org/amigo/term/GO:0008527
